# AR (androgen receptor)

Organism: Homo sapiens
Source: ChEA3 tissue library, urinary
Content: genes co-expressed with the factor in samples of this tissue

Co-expressed genes (300):
MAPK10, AC024560.3, PBX1, SMARCA2, VPS13D, KMT2C, RABGAP1L, ATXN7L1, IGIP, ASH1L, ARID1B, ITSN2, RP11-507K12.1, RALGAPA1, LRRTM2, NPAP1, MKLN1, BLTP1, RGS6, ARL4AP1, RP11-32A1.2, LPP, KRABD5, PPIAP10, RP1-37M3.8,
ARHGAP32, TET2, MAML3, MROH3P, PTPN20, WDFY3, BICRAL, BAZ2B, TSHZ2, TNRC6B, SAMD12, RP11-123C21.2, MBD5, USF3, TBCK, LDLRAD4, IKZF2, VPS13B, PURA, LRRN3, TRIM38, NIPAL2, HERC1, INO80D, MBNL2,
VWA8, BMPR2, ADCY10P1, PLCB1, UBR3, C9orf152, TLK1, CTD-2623N2.3, ATAD2B, GRIA3, ICA1, FBXL17, TAC4, VPS54, BCAS3, DPP8, LPA, SP100, RELCH, IRS1, ZNF280D, ARFGEF1, LRBA, SNX1, USP34,
CCSER1, NIPBL, DGKA, SLC6A20, SLC40A1, KLHL3, ADAM10, CLCN3, SYTL4, RC3H1, NFIA, SORL1, TULP4, SNX2P2, PUM2, NCOA2, MINDY2, CDH8, GOLGA2P11, FMO5, WFDC1, HLA-DQA1, B4GALNT2, RP11-293A21.2, XAF1,
PCMTD1, NFAT5, TIGD1, MAST4, TRPM7, ADGB, MRTFB, ARID2, NAALADL2, OXR1, UGT1A13P, TRIP12, NF1, GJA6P, AHR, RP11-274B21.1, CYP19A1, PATJ, SNX13, SDR42E1, PPIAL4G, CAB39L, GAREM1, SZT2, HSPA9P1,
TFPI, KYNU, FUT9, ANKRD17, KIF16B, KSR2, AFG1L, SUPT16HP1, RP11-55K22.2, RP11-162G10.1, CHD9, DGKG, ARHGAP15, SLC9C1, KMT2E, AP1G1, DNAJC13, OMG, KCND3, SOX5, ITPR1, RFX7, ZCCHC2, FSTL4, BTBD16,
EFHC1, WSCD2, SPRY3, REL, MAP3K5, ZNF233, MYT1, TUBG1P, ERBIN, ANK3, ZNF354B, APOL4, POU5F2, TMEM63A, FRK, TANC2, TNRC6A, RP11-420A21.1, ALPK1, DIP2C-AS1, FSIP2, BIRC6, BTNL8, GPR137B, ZNF652,
PDE4D, LHFPL5, SPG11, SIAE, RP11-393I2.2, SPTLC3, RAB11FIP1P1, RP11-424M22.1, SLC25A39P1, EPS8, CDK13, SYT2, WDR74, WWP1, HYKK, ZNF407, SPDYE16, CHRNA2, GSTO2, SOS1, SOS2, SPATA31G1, CDC42BPA, NAPG, TBX3,
ERVW-1, GPR21, MTHFD1P1, MCTP2, AGGF1P8, CYP4F12, LNPEP, DNAAF9, SYNRG, ACP6, DEPDC5, PPIP5K1, WDR7, DENND1B, RP11-281B1.2, KARS1P1, LYPD6B, CDH19, EVI5, ANKRD50, ANKIB1, RP11-697N18.1, RPL18P10, STON2, SIDT1,
ELAVL3, TRERF1, LARP4P, RP11-1023L17.1, MSI2, RNF111, ARAP2, CENPUP2, RP11-548H18.2, PAN3, POLR2J2, KIAA0825, EFCAB3, TAF1, LY75, RP11-16E23.4, SNX27, BRD10, RP11-255H23.2, RNF213, CYP3A5, PCF11, NADSYN1, ATP9B, MECOM,
AC013410.1, DDX3P1, MBNL1, TRIM4, CERT1, C10orf53, KCNK10, RP11-176H8.1, SLC24A1, CD180, TMPRSS4, ST8SIA1, UBR5, EIF4E3, GCSAML, RP11-220I1.4, KRT28, RERE, RP11-452D2.2, BRAF, SMG1, PCDHGA5, CCDC13, PPP1R12B, TTC6,
XYLB, PPFIBP2, AKAP11, EEF1DP3, RNF113B, ZNF480, ZNF333, ANKLE1, NDUFS5P1, MOGAT2, SH3D19, CACNA1F, BRWD1P3, AL596220.1, MAP4K3, KLF8, USP15, STAT5A, SRCIN1, AFTPH, FRY, SEPTIN4, ZNF493, ZNF626, CSMD1
